Organism: Homo sapiens
Source: KEA3, PhosphoNetworks.rawKSI library
Content: substrates found on protein microarrays (PhosphoNetworks)

Substrates (223):
FHL2, SRXN1, PPP5C, MEF2A, SRA1, DAZAP1, IL17B, TSPYL3, MRPL10, ZSCAN32, ERAL1, CSRP3, GAS7, MT-CO1, ERCC6L, ZC3H7A, THOC1, NFATC4, ARAP1, ZNF784, ZBTB44, DNAJB2, LAS1L, NOL7, NCBP2,
PRDM10, ZMYM3, NEUROD1, RPA2, EXOSC3, PQBP1, HIRIP3, TEAD3, UTP18, PINX1, EBF4, TFDP1, KHDRBS2, CC2D1A, ARHGAP20, ZNF280D, PSPC1, FIP1L1, ZFP36, RBM12, FGR, EEF1D, NIPBL, KHDRBS1, OTUD7B,
MTA1, ETS2, SNUPN, TRMO, MAPK7, TSC22D4, HLCS, LZTS3, SSX4, FBP1, RUNX1T1, WWP1, NUP133, CTTN, NOC2L, PHB2, UPK3A, FAM110D, RBBP8, SAFB2, SMAD4, ZEB2, PUM1, ASAP3, WDR45B,
AFF4, MAGEA9, ZHX1, ZIC4, SUMO4, ASPSCR1, ZYX, RBM17, SRSF2, CRIP2, ERF, TRIM28, SLC4A1AP, XG, CSDE1, CSRP2, TERF2IP, ASCC1, CEP250, CHGB, PMS2P3, UBXN1, HAGH, CAMKK1, DHX29,
SFMBT1, PPP1R8, HNRNPK, RPA1, ZCCHC8, RBPMS, MIS18BP1, SOX30, MAP2K2, NECAB1, U2AF1, EIF4H, SHC3, CSRP1, POLD2, HSFX1, EIF4A2, PRKAR1A, RUVBL2, TBX20, KLHL25, RBM46, CBFA2T2, NRIP2, RNF114,
SUB1, RABL3, ZNF655, UBE2A, SSBP3, GPBP1, ETV7, GATA3, TFPT, MXD1, MTPAP, CXXC1, CRY1, RAG2, MLX, DDX39A, KCNIP1, ZDHHC5, GTF2IRD2, CPTP, ORC1, ZNF428, SLX4, ZBED1, LINC00471,
MYRF, XPO1, TOX, IRF3, KHDC4, MCM2, CSDC2, EIF4B, NUDT3, PCM1, CARHSP1, MDM2, EIF2B5, XPA, CDK2AP1, PRDM1, SMNDC1, POLR3D, SRRM3, ZRANB2, VAMP3, MATR3, BCL3, EIF4ENIF1, ACAP2,
SMPX, FOXN3, XRCC4, EIF4A3, UBE2I, ZNF32, LIG1, SP100, TRIP10, ARID3A, POLR1C, UBE2K, MDM4, NUP107, GPBP1L1, URI1, EGFR, SSX2, NANOS1, NCOA4, HSPA2, MDFI, R3HDM2, IFI27, PPP1R13L,
ASAP2, SSBP4, C19orf25, POP7, PSMC3, CD99L2, ZNF606, SSX3, ABI2, NELFA, FEV, TINF2, PRKACA, YWHAH, SOX5, SOX10, ZNF496, BAD, SPAG7, AK2, ODC1, STUB1, MBNL3

Kinase: CLK2 (CDC like kinase 2)
